# ACADSB

Organism: Homo sapiens
Source: miEAA, miRTarBase mature

microRNAs (30):
hsa-miR-106b-5p, hsa-miR-1233-5p, hsa-miR-1245b-3p, hsa-miR-17-5p, hsa-miR-192-5p, hsa-miR-20a-5p, hsa-miR-20b-5p, hsa-miR-215-5p, hsa-miR-26b-5p, hsa-miR-299-3p, hsa-miR-3153, hsa-miR-3942-3p, hsa-miR-432-3p, hsa-miR-4524b-3p, hsa-miR-4648, hsa-miR-4654, hsa-miR-4662a-3p, hsa-miR-4662a-5p, hsa-miR-4668-5p, hsa-miR-4769-5p, hsa-miR-5100, hsa-miR-519d-3p, hsa-miR-532-5p, hsa-miR-561-3p, hsa-miR-628-5p,
hsa-miR-6733-5p, hsa-miR-6739-5p, hsa-miR-6778-5p, hsa-miR-9-5p, hsa-miR-93-5p
